Disease: Bernard-Soulier Syndrome Type A1
Species: Rattus norvegicus
Database: Rat Genome Database disease ontology annotations
Identifier: DOID:9001249
Synonyms: Bernard-Soulier syndrome type A
Parent terms: is a Bernard-Soulier syndrome
Evidence codes: ISO sequence orthology

Genes annotated directly (1):
- Gp1ba (glycoprotein Ib platelet subunit alpha): ISO from ClinVar PMID:11776304
